Organism: Homo sapiens
Source: miEAA, miRWalk GO mature

microRNAs (36):
- hsa-miR-106b-3p
- hsa-miR-1301-3p
- hsa-miR-30a-5p
- hsa-miR-877-3p
- hsa-miR-193b-3p
- hsa-miR-32-5p
- hsa-miR-18b-5p
- hsa-miR-484
- hsa-miR-98-5p
- hsa-miR-93-5p
- hsa-miR-335-5p
- hsa-miR-155-5p
- hsa-miR-1-3p
- hsa-miR-375-3p
- hsa-miR-455-3p
- hsa-miR-24-3p
- hsa-let-7a-5p
- hsa-miR-186-5p
- hsa-miR-130b-5p
- hsa-miR-331-3p
- hsa-miR-195-5p
- hsa-miR-342-3p
- hsa-miR-615-3p
- hsa-miR-16-5p
- hsa-miR-345-5p
- hsa-miR-185-5p
- hsa-miR-99a-5p
- hsa-miR-122-5p
- hsa-miR-324-3p
- hsa-miR-92a-3p
- hsa-miR-423-5p
- hsa-miR-149-5p
- hsa-miR-100-5p
- hsa-miR-26a-5p
- hsa-miR-320a-3p
- hsa-let-7b-5p

microRNA set: GO0006891 intra golgi vesicle mediated transport
